# INO80-type complex

Organism: Homo sapiens
Source: Enrichr library Jensen COMPARTMENTS
Set type: proteins located in a subcellular compartment
Resource: http://compartments.jensenlab.org/

Genes (20):
- KAT5 (lysine acetyltransferase 5)
- NFRKB (nuclear factor related to kappaB binding protein)
- ANP32E (acidic nuclear phosphoprotein 32 family member E)
- MCRS1 (microspherule protein 1)
- TRRAP (transformation/transcription domain associated protein)
- TFPT (TCF3 fusion partner)
- ZNHIT1 (zinc finger HIT-type containing 1)
- ACTL6A (actin like 6A)
- RUVBL2 (RuvB like AAA ATPase 2)
- YY1 (YY1 transcription factor)
- INO80E (INO80 complex subunit E)
- UCHL5 (ubiquitin C-terminal hydrolase L5)
- INO80B (INO80 complex subunit B)
- ACTR5 (actin related protein 5)
- EP400 (E1A binding protein p400)
- INO80 (INO80 complex ATPase subunit)
- BRD8 (bromodomain containing 8)
- INO80C (INO80 complex subunit C)
- RUVBL1 (RuvB like AAA ATPase 1)
- ING3 (inhibitor of growth family member 3)
